Organism: Homo sapiens
Source: Orphanet rare diseases and associated genes

Associated genes (4):
- ABCB6 (ATP binding cassette subfamily B member 6 (LAN blood group)): disease-causing germline mutation(s), PMID:22226084
- FZD5 (frizzled class receptor 5): disease-causing germline mutation(s) (gain of function), PMID:26908622
- PAX6 (paired box 6): disease-causing germline mutation(s), PMID:12721955 PMID:16604056
- SALL2 (spalt like transcription factor 2): disease-causing germline mutation(s) (loss of function), PMID:24412933

Disease: Coloboma of eye lens
A rare, genetic, developmental defect of the eye characterized by a uni- or bilateral abnormal lens shape (contraction of the lens with a notch) due to segmentally defective, or absent, development of the zonule and flattening of the equator in the region of the zonular defect, typically manifesting with reduced visual acuity. Other ocular anomalies, such as iris, choroid or optic disc colobomas, as well as cataracts and retinal detachment, may be associated.
Identifier: ORPHA:98943
Parent terms: is a Developmental defect of the eye; is a Genetic lens and zonula anomaly; is a Genetic developmental defect of the eye; is a Rare lens disease
